# abnormal brain meninges morphology

Organism: Mus musculus (genes given as human orthologs)
Source: Harmonizome dataset MPO Gene-Phenotype Associations
Set type: phenotype
Association: gene-phenotype associations from phenotyping studies of knockout mice
Measurement: association by various assays depending on phenotype

any structural anomaly in any of the membranes covering the brain, including the dura mater (external), arachnoid (middle), and pia mater (internal) (Mammalian Phenotype Ontology, MP_0009022)

Genes (7):
COL4A1, FLI1, FOXC1, GLRB, HIC1, HYDIN, PRF1

Link: http://www.informatics.jax.org/searches/Phat.cgi?id=MP:0009022
